# PMC6642076 F1

Organism: Homo sapiens
Source: Enrichr library PFOCR Pathways 2023
Set type: genes read from a pathway figure of a published paper
Resource: https://pfocr.wikipathways.org/

Genes (19):
TCN1 CR1 C7 C1S2 C1S1 C9 C4A C4B C3 CRP MBL2 CD46 PLG C5 C1S C6 MASP2 VTN MASP1

Study: PMC6642076
